Organism: Homo sapiens
Source: MSigDB 2026.2.Hs, GO biological process

Members (57):
BTLA MIR185 CLCF1 GPR183 MZB1 CDKN2A FCRL3 ATM TNFSF13 TNFRSF13C IL4 BTK IL2 MEF2C TLR9 TCF3 FCGR2B TYROBP TNFRSF13B CD74 EBI3 BCL2 SASH3 PTPRC TNFRSF14
TNFRSF4 CD300A IL12RB2 AHR CTLA4 BMI1 IL7 VAV3 CD22 MIF NCKAP1L EPHB2 IL27RA NFATC2 IL21 TFRC TIRAP TNFSF13B PRLR IKZF3 IL13 IL10 CD38 IRS2 IL5
CD320 CD81 MNDA TNFRSF21 CHRNB2 RC3H1 IL12A

Gene list: GOBP_REGULATION_OF_B_CELL_PROLIFERATION
regulation of B cell proliferation
Exact source: GO:0030888
